GO term: lipid droplet organization
Species: Dictyostelium discoideum
Database: Gene Ontology annotations
Description: A process that is carried out at the cellular level which results in the assembly, arrangement of constituent parts, or disassembly of a lipid particle.
Identifier: GO:0034389
Synonyms: adiposome organization; lipid body organization; lipid particle organisation; lipid particle organization
Parent terms: is a organelle organization
Child terms with annotated genes: lipid droplet formation (3)
Aspect: biological process
Evidence codes: IBA biological aspect of ancestor

Genes annotated directly (3):
- DDB_G0286581 (hypothetical protein): involved in, IBA
- rab18 (Rab GTPase): involved in, IBA
- DDB_G0287697 (hypothetical protein): involved in, IBA

Further genes annotated to more specific terms (2):
dgat1, cdsA
